# miR-670-3p

Organism: Homo sapiens
Source: TargetScan Human 7.2
Method: predicted from conserved seed matches in 3' UTRs; 8mer sites are usually the strongest, then 7mer-m8 and 7mer-A1

Predicted targets whose best site is 7mer-a1 (83):
ABCB8, AMER2, ANKRD17, ATP8B2, AZIN1, BCKDK, BCL2L2-PABPN1, CCL16, CELF3, CNBP, CTBP2, DCAF5, DLX4, EID1, EIF4EBP1, EMC3, FBXL16, FHIP2B, FOXK2, FZD4, GHDC, HNRNPK, HOXD12, HYCC1, HYCC2,
IL1RAPL1, INSIG2, KCMF1, KCNN3, KDM5C, MEN1, MIEF1, MOG, MRRF, MTCL3, NAA40, NEMP1, NRG3, NRXN2, NRXN3, NUDCD3, NUFIP1, PDCL, PIGX, POMT2, PSEN1, RBFOX2, RBM7, RBM8A, RETREG2,
RNF11, RNF24, RORB, RTN4IP1, SCN1A, SDC2, SDC3, SENP6, SETD9, SFXN2, SH3PXD2A, SLC43A1, SLC8A1, SPN, SREK1, SRSF10, SSR2, SYPL1, TBC1D1, TCF7, TENM1, TIFAB, TMED5, TNFSF15, TRAF3,
TTC28, TTL, VGF, VSTM4, VSTM5, XPO4, ZBTB20, ZNF106

Predicted targets whose best site is 7mer-m8 (153):
KDM5B, SC5D, PBRM1, NUP50, IGF2BP1, MAGI1, TBC1D10B, PRP4K, ZG16, UBR7, GRIN2A, NCOA7, PTGFRN, VGLL2, TCEANC2, ANAPC16, ZFP36L2, FBXO47, SYN1, LRRTM3, MARCHF3, APOLD1, SP1, FOSL2, MRPL2,
ZNF292, BCL6, TMEM178B, ERAP1, POTEG, LAMTOR3, NDRG3, B3GAT2, C17orf75, TGFBR1, PRELP, MUCL3, DZIP1, KAT7, RPRD1B, ITGA7, SSH3, JDP2, HDAC4, SIM1, NECTIN3, MDM4, ANK3, TPST2, GIGYF1,
ACTR1A, BAG2, CA5B, CCNT1, GPC4, TNFSF10, RAB21, RNF149, ABHD6, AFF4, FRA10AC1, SH2D2A, MORC3, SFPQ, HNRNPA3, MINDY2, NKPD1, CSNK2A1, WDR55, RNF222, NECTIN1, TARS1, GLTP, AC005726.1, RSPH4A,
ABHD15, HERPUD1, CLPP, POTEM, IL10RA, GAN, VWC2, PHLDA1, FASLG, CALR, AHCYL2, UBTD2, RPL37, TOPBP1, TTLL4, NOTCH2, IPCEF1, IL10RB, HNRNPC, HMGB1, CAPN6, CASTOR3P, BNC2, PTPN11, DGAT2,
SPATA6L, SOX9, KPNA6, UCK2, PM20D2, AMOT, CEP15, LINC02875, PRR14L, DENND4A, CYBB, SMYD1, LDHA, GDF2, CEP41, PRPF40A, MSANTD4, SLC43A2, TMEM44, WIPF2, STC2, RSKR, BRMS1L, SLC9A7, THBD,
KIF26B, PDK3, BRWD1, KCNE4, REV3L, HNRNPU, GNAI2, URGCP, WDR77, CAV1, LINGO1, FHL5, TCEA3, HELZ, AKIRIN1, CYLD, SPRING1, PABPN1, ZNF226, LRP8, DSE, CRHR2, APPL1, PNISR, PSMA4,
LRRC14, CLIC4, SRSF7

Predicted targets whose best site is 8mer (319):
AAK1 ABHD5 AC022532.1 ACTG2 ACTR3 ADAMTS5 ADAP2 ADAT2 ADH1B ADORA2A AEBP2 AFF3 AGO1 AK4 AL357673.1 ALG9 ALX1 AMER1 ANKRD50 AP5B1 APBB2 APTX AQR ARHGAP24 ARHGAP6
ARHGEF17 ARHGEF33 ARMC10 ATAD1 ATP1B4 ATP6V0D1 ATP6V1E1 ATXN7L3 AWAT2 BCOR BDNF BDP1 BLTP3A BRCC3 C1orf115 C1RL C21orf91 C3orf70 C7 CAMK2D CAMK2N1 CBX5 CCDC69 CCDC85C CCL28
CCNB2 CCPG1 CCR7 CDC73 CDK8 CHD2 CHML CHURC1 CIAO1 CISD2 CLIC5 CLNS1A CNNM2 CNTN2 CPSF2 CREB1 CREBBP CREBZF CSRNP3 CTB-186H2.3 CYB5R4 CYP20A1 CYP2U1 CYTIP DCAF17
DCP2 DDX54 DIS3 DMRTA1 DNAJB14 DNAJC15 DOCK5 DONSON DYNLL2 EBF3 EFNB2 EIF2AK2 EIF4A2 EIF4E3 ELOVL4 EMB ENPP2 EPM2AIP1 ERCC6L F2RL1 FAIM2 FAM168A FAT3 FBN2 FBXL4
FKBP1B FMNL3 FOCAD FOXD2 FRZB FSHR FXR1 GATAD2A GCLC GCNT4 GINM1 GJA3 GNA11 GNGT1 GPR12 GPRIN2 GSPT1 GTPBP10 HEYL HIGD1B HMG20A HOXC4 HSPA13 HSPBAP1 HTR2C
ID1 IER3IP1 IGFBP5 IL6ST IPO7 IRS4 JADE1 JAG1 KAT2B KCND3 KCNK1 KCNQ3 KCNS1 KCTD12 KDM2A KDM5A KDM6B KIAA0930 KIAA1958 KIF6 KLHL28 LDLRAP1 LINC01460 LPAR1 LPAR3
LYRM7 LZIC MARCHF5 MARCHF6 MARK4 MBNL1 MBTD1 MED13 MEF2A MEGF9 MEMO1 METTL14 MIB1 MLANA MLEC MMGT1 MOCS2 MPST MRPL35 MRPL51 MTERF2 MYO1H NAA25 NABP1 NCOA1
NDNF NFIA NIPAL1 NPTN NRIP1 NSRP1 OMA1 OS9 OTUD7A PARP14 PARVA PAX5 PAXIP1 PAXIP1-AS2 PCNT PCNX1 PDE7B PDLIM5 PEX2 PGAP2 PGM2L1 PHEX PIGA PKP4 PLA2G12A
PLA2G4A PLD1 PLEKHM3 PLGRKT PLPP3 PLXDC2 PPM1K PRKACB PRORP PRR3 PRRX1 PSMD1 PSTPIP2 PTAR1 PTPRA PTPRT PXK RAB13 RAB27A RAB3B RAP1A RAP1GDS1 RASSF8 RBM15 RBMX
RBPJ RCAN3 RELCH RNASEL RNF115 RNF20 RNF214 RPF2 RPL36 RPS6KA5 RSPRY1 RSU1 RTN4 RTTN RUNDC1 RUNDC3B SACK1D SACK1F SASH1 SBNO1 SCN9A SCOC SESN3 SETD1B SFMBT1
SH3PXD2B SIGLEC1 SLC22A23 SLC25A11 SLC30A4 SMCHD1 SMG1 SPICE1 SRI ST13 ST8SIA3 SUGT1 SYNGR1 SYTL4 TAP2 TBPL1 TCEANC TET3 TFCP2 TFCP2L1 TFIP11 TIGD2 TIMM10 TLK2 TMED3
TMEM164 TMEM221 TNKS TNR TPD52 TRABD2B TRHDE TRIP4 TRMO TRMT9B TSKU TSN TXNRD2 UBE2J1 UBE2QL1 UBE2Z UBE4A UBN2 UGCG URM1 USP9X VAPA VCF2 VPS13B VPS13D
VTA1 WDR41 WT1 WWC3 YTHDF2 YY1 ZBTB3 ZBTB8A ZCCHC14 ZCCHC24 ZFP37 ZFP62 ZKSCAN1 ZNF207 ZNF322 ZNF507 ZNF746 ZNF81 ZNRF3
